Gene set: GOBP_CELL_CYCLE_DNA_REPLICATION_INITIATION
Species: Homo sapiens
Database: MSigDB 2026.2.Hs, GO biological process
Description: cell cycle DNA replication initiation
Exact source: GO:1902292

Members (6):
- CDT1 (chromatin licensing and DNA replication factor 1)
- GMNN (geminin DNA replication inhibitor)
- MCM2 (minichromosome maintenance complex component 2)
- MCM3 (minichromosome maintenance complex component 3)
- MCM4 (minichromosome maintenance complex component 4)
- POLA1 (DNA polymerase alpha 1, catalytic subunit)
